# mechanosensitive monoatomic ion channel activity

Organism: Gallus gallus
Source: Gene Ontology annotations
Aspect: molecular function
Evidence codes: IBA biological aspect of ancestor; IEA electronic annotation

Enables the transmembrane transfer of an monoatomic ion by a channel that opens in response to a mechanical stress.

Genes annotated directly (1):
- TMC1 (transmembrane channel like 1): contributes to, IEA | enables, IBA

Genes annotated directly: enables, IEA (4):
- PIEZO1 (piezo type mechanosensitive ion channel component 1)
- PIEZO2 (piezo type mechanosensitive ion channel component 2)
- TMEM63B (transmembrane protein 63B)
- TMEM63A (transmembrane protein 63A)

Genes annotated directly: enables, IBA (5):
TMC2, TMC3, TMC5, TMC6, TMC7

Further genes annotated to more specific terms (3):
- KCNK10 (potassium two pore domain channel subfamily K member 10)
- KCNK2 (potassium two pore domain channel subfamily K member 2)
- TRPV4 (transient receptor potential cation channel subfamily V member 4)

Identifier: GO:0008381
Synonyms: mechanically gated channel activity; mechanically-gated channel activity; mechanically-gated ion channel activity
Parent terms: is a monoatomic ion channel activity; is a gated channel activity
Child terms with annotated genes: mechanosensitive monoatomic cation channel activity (6)
